# MAPK Cascade(Homo sapiens)

Organism: Homo sapiens
Source: Harmonizome dataset WikiPathways Pathways 2014
Set type: pathway

Genes (30):
ARAF, MAP3K1, RASA3, PLCB3, NRAS, ELK1, MBP, RAF1, MAPK12, HRAS, BRAF, MAP2K3, MAP2K7, MAPK10, KRAS, MAP2K6, SIPA1, MAP2, MAP2K2, MAP3K12, MAPK14, MAP3K3, JUN, MAP2K1, MAPK3,
LOC100996792, MAP3K2, MAP2K4, RRAS, MAPK1

Link: http://www.wikipathways.org/instance/WP422_r72129
